Organism: Mus musculus
Source: CellMarker 2.0
Tissue: Undefined
Condition: normal

Marker genes (6):
- Anpep (alanyl aminopeptidase, membrane): experiment (PMID 32769974)
- Des (desmin): experiment (PMID 32769974)
- Mcam (melanoma cell adhesion molecule): experiment (PMID 32769974)
- Notch3 (notch 3): experiment (PMID 32769974)
- Pdgfrb (platelet derived growth factor receptor, beta polypeptide): experiment (PMID 32769974)
- Tagln (transgelin): experiment (PMID 32769974)

Cell type: Mural cell, Undefined
Cell Ontology: CL:0008034
Papers: Single-cell analysis uncovers fibroblast heterogeneity and criteria for fibroblast and mural cell identification and discrimination. Nature communications 2020 (PMID 32769974)
